# chr6 ssto hap7

Organism: Homo sapiens
Source: Enrichr library Chromosome Location hg19
Set type: genes lying in a chromosome band
Resource: http://hgdownload.cse.ucsc.edu/downloads.html

Genes (190):
ABCF1, ABHD16A, AGER, AGPAT1, AIF1, APOM, ATAT1, ATP6V1G2, ATP6V1G2-DDX39B, BAG6, BRD2, BTNL2, C2, C2-AS1, C4A, C4B, C4B_2, C6orf136, C6orf47, CFB, CLIC1, COL11A2, CSNK2B, CUTA, CYP21A1P,
CYP21A2, DDAH2, DDX39B, DDX39B-AS1, DHX16, DXO, EGFL8, EHMT2, FLOT1, GNL1, GPANK1, GPSM3, HCG14, HCG15, HCG17, HCG18, HCG20, HCG22, HCG23, HCG25, HCG26, HCG27, HCG4, HCG4B, HCG9,
HCP5, HCP5B, HLA-A, HLA-B, HLA-C, HLA-DMA, HLA-DMB, HLA-DOA, HLA-DOB, HLA-DPA1, HLA-DPB1, HLA-DPB2, HLA-DQA2, HLA-DQB2, HLA-DRA, HLA-DRB1, HLA-DRB4, HLA-E, HLA-F, HLA-F-AS1, HLA-G, HLA-H, HLA-J, HLA-L, IER3,
IFITM4P, KIFC1, LINC00243, LINC01015, LINC01149, LINC01556, LINC01623, LOC100129636, LOC100294145, LOC100507547, LOC101929006, LOC101929163, LOC554223, LST1, LTA, LTB, LY6G5B, LY6G5C, LY6G6C, LY6G6D, LY6G6E, LY6G6F, MAS1L, MCCD1, MDC1,
MDC1-AS1, MICA, MICB, MIR1236, MIR3135B, MIR4646, MIR5004, MIR6721, MIR6832, MIR6833, MIR6891, MIR877, MOG, MPIG6B, MRPS18B, MSH5, MSH5-SAPCD1, MUC22, NCR3, NELFE, NEU1, NFKBIL1, NOTCH4, OR10C1, OR11A1,
OR12D1, OR12D2, OR12D3, OR14J1, OR2B3, OR2H1, OR2J1, OR2J2, OR2J3, OR2W1, OR5V1, PBX2, PHF1, POLR1H, POLR1HASP, POU5F1, PPP1R10, PPP1R11, PPP1R18, PPT2, PPT2-EGFL8, PRR3, PRRC2A, PRRT1, PSMB8,
PSMB8-AS1, PSMB9, PSORS1C3, RNF39, RNF5, RNF5P1, RPP21, RPS18, SAPCD1, SAPCD1-AS1, SKIC2, SLC44A4, SNORA38, SNORD117, SNORD84, SYNGAP1, TAP1, TAP2, TCF19, TNF, TNXA, TNXB, TRIM10, TRIM15, TRIM26,
TRIM27, TRIM31, TRIM31-AS1, TRIM39, TRIM39-RPP21, TRIM40, TSBP1, TUBB, VARS1, VPS52, VWA7, WHR1, ZBTB9, ZFP57, ZNF311
